Gene list: Il17 Signaling Related Neutrophilia in Asthma
Species: Homo sapiens
Database: Enrichr library Elsevier Pathway Collection
Set type: genes taking part in a curated pathway
Resource: http://www.transgene.ru/disease-pathways/

Genes (28):
IL17F TYK2 STAT3 IL12B IL12RB2 CXCL1 CXCL8 NFKBIA MAPK3 RAF1 IL23R AKT1 MAP2K1 CREB1 PDPK1 CCL4 IL12A JAK2 IL17RC MAPK1 IL17A TRAF6 MAPKAPK2 MAP3K7 IL12RB1
IL17RA TRAF3IP2 MAP2K2
